PMC3921136-CIN-13-2014-021-s001.pdf-215-ULK3 ULK3
Homo sapiens, Enrichr library Rummagene kinases

Study: PMC3921136
Set type: gene sets mined from supplementary tables of open-access papers
Resource: https://rummagene.com/

Genes (96):
ATP5MK, PRSS55, ULK4, UMOD, UMODL1, UMPS, UNC119, UNC119B, UNC13B, UNC13C, UNC13D, UNC45A, UNC45B, UNC50, UNC5A, UNC5B, UNC5C, UNC5CL, UNC5D, UNC93A, UNC93B1, UNG, UNKL, UPB1, UPF1,
UPF2, UPF3A, UPF3B, UPK1A, UPK1B, UPK2, UPK3A, UPK3B, UPP1, UPP2, UPRT, UQCC1, UQCR11, UQCRB, UQCRC1, UQCRC2, UQCRFS1, UQCRFS1P1, UQCRH, UQCRHL, UQCRQ, URB1, URB2, URGCP, URM1,
UROC1, UROD, UROS, USE1, USF1, USF2, USH1C, USH2A, USHBP1, USO1, USP1, USP10, USP11, USP13, USP14, USP15, USP16, USP17L1, USP17L10, USP17L11, USP17L12, USP17L13, USP17L15, USP17L17, USP17L18,
USP17L19, USP17L2, USP17L20, USP17L21, USP17L22, USP17L24, USP17L25, USP17L26, USP17L27, USP17L28, USP17L29, USP17L3, USP17L30, USP17L4, USP17L5, USP17L6P, USP17L7, USP17L8, USP18, USP2, USP41P
